GO term: pyruvate import into mitochondria
Species: Mus musculus
Database: Gene Ontology annotations
Description: The process in which pyruvate is transported from the cytosol into the mitochondrial matrix.
Identifier: GO:0006850
Parent terms: is a import into the mitochondrion; is a pyruvate transmembrane transport
Aspect: biological process
Evidence codes: IBA biological aspect of ancestor; IEA electronic annotation; IGI genetic interaction; ISO sequence orthology; ISS sequence or structural similarity

Genes annotated directly (3):
- Mpc1 (mitochondrial pyruvate carrier 1): acts upstream of or within, IGI with Mpc2 PMID:22628554 | involved in, IEA; ISS; IBA; ISO
- Mpc1l (mitochondrial pyruvate carrier 1 like): involved in, IEA
- Mpc2 (mitochondrial pyruvate carrier 2): acts upstream of or within, IGI with Mpc1 PMID:22628554 | involved in, IEA; IBA; ISO
